Organism: Schizosaccharomyces pombe
Source: PomBase single-locus phenotype annotations

Genes whose perturbation gives this phenotype (1):
- cdc13 (G2/M B-type cyclin Cdc13): cdc13+ (wild_type, Knockdown, Western blot assay) PMID:17531813

Phenotype: normal protein phosphorylation during mitotic S phase during cellular response to hydroxyurea
A cellular process phenotype observed in the vegetative growth phase of the life cycle in which the phosphorylation of one or more specific proteins is normal (i.e. indistinguishable from wild type) during S phase of the mitotic cell cycle and during a cellular response to hydroxyurea.
Identifier: FYPO:0006290
Synonyms: normal protein phosphorylation during cellular response to hydroxyurea during S phase of mitotic cell cycle; normal protein phosphorylation during S phase during cellular response to hydroxyurea during vegetative growth
Parent terms: is a normal protein phosphorylation during cellular response to hydroxyurea
